PMC4050357-mmc1.pdf-1-HES4 HES4
Homo sapiens, Enrichr library Rummagene transcription factors

Study: PMC4050357
Set type: gene sets mined from supplementary tables of open-access papers
Resource: https://rummagene.com/

Genes (35):
- HEY1 (hes related family bHLH transcription factor with YRPW motif 1)
- IFFO2 (intermediate filament family orphan 2)
- ITGA3 (integrin subunit alpha 3)
- LDB2 (LIM domain binding 2)
- LEF1 (lymphoid enhancer binding factor 1)
- LRRN3 (leucine rich repeat neuronal 3)
- LTB (lymphotoxin beta)
- LYPD1 (LY6/PLAUR domain containing 1)
- MAMDC2 (MAM domain containing 2)
- MT1X (metallothionein 1X)
- MT2A (metallothionein 2A)
- MXRA7 (matrix remodeling associated 7)
- MYL9 (myosin light chain 9)
- MYLIP (myosin regulatory light chain interacting protein)
- NIPAL4 (NIPA like domain containing 4)
- NPPB (natriuretic peptide B)
- NR0B1 (nuclear receptor subfamily 0 group B member 1)
- NR2F2 (nuclear receptor subfamily 2 group F member 2)
- OLFM1 (olfactomedin 1)
- P3H2 (prolyl 3-hydroxylase 2)
- PCDH7 (protocadherin 7)
- PDLIM3 (PDZ and LIM domain 3)
- PDLIM7 (PDZ and LIM domain 7)
- PEAR1 (platelet endothelial aggregation receptor 1)
- PFKP (phosphofructokinase, platelet)
- PHLDA2 (pleckstrin homology like domain family A member 2)
- PLAC8 (placenta associated 8)
- PLAU (plasminogen activator, urokinase)
- PLK2 (polo like kinase 2)
- PTGER4 (prostaglandin E receptor 4)
- PYCARD (PYD and CARD domain containing)
- RGS20 (regulator of G protein signaling 20)
- RHOJ (ras homolog family member J)
- SFRP2 (secreted frizzled related protein 2)
- SLC2A12 (solute carrier family 2 member 12)
